CHLORDIAZEPOXIDE HYDROCHLORIDE
Homo sapiens, DGIdb

Targets (16):
- GABRA1 (gamma-aminobutyric acid type A receptor subunit alpha1): positive modulator; ChEMBL
- GABRB1 (gamma-aminobutyric acid type A receptor subunit beta1): positive modulator; ChEMBL
- GABRA2 (gamma-aminobutyric acid type A receptor subunit alpha2): positive modulator; ChEMBL
- GABRA3 (gamma-aminobutyric acid type A receptor subunit alpha3): positive modulator; ChEMBL
- GABRA5 (gamma-aminobutyric acid type A receptor subunit alpha5): positive modulator; ChEMBL
- GABRD (gamma-aminobutyric acid type A receptor subunit delta): positive modulator; ChEMBL
- GABRA4 (gamma-aminobutyric acid type A receptor subunit alpha4): positive modulator; ChEMBL
- GABRE (gamma-aminobutyric acid type A receptor subunit epsilon): positive modulator; ChEMBL
- GABRG2 (gamma-aminobutyric acid type A receptor subunit gamma2): positive modulator; ChEMBL
- GABRA6 (gamma-aminobutyric acid type A receptor subunit alpha6): positive modulator; ChEMBL
- GABRB3 (gamma-aminobutyric acid type A receptor subunit beta3): positive modulator; ChEMBL
- GABRG1 (gamma-aminobutyric acid type A receptor subunit gamma1): positive modulator; ChEMBL
- GABRP (gamma-aminobutyric acid type A receptor subunit pi): positive modulator; ChEMBL
- GABRQ (gamma-aminobutyric acid type A receptor subunit theta): positive modulator; ChEMBL
- GABRB2 (gamma-aminobutyric acid type A receptor subunit beta2): positive modulator; ChEMBL
- GABRG3 (gamma-aminobutyric acid type A receptor subunit gamma3): positive modulator; ChEMBL
